Congenital Muscular Dystrophy with Central Nervous System Involvement
Rattus norvegicus, Rat Genome Database disease ontology annotations

Identifier: DOID:9006181
Synonyms: Muscular dystrophy, congenital progressive, with mental retardation
Parent terms: is a Walker-Warburg syndrome
Evidence codes: ISO sequence orthology

Genes annotated directly (1):
- Fktn (fukutin): ISO from ClinVar PMID:14627679
